Organism: Mus musculus (genes given as human orthologs)
Source: Harmonizome dataset ChEA Transcription Factor Binding Site Profiles
Set type: transcription factor binding site profile
Association: gene-transcription factor binding site profile associations from low-throughput or high-throughput transcription factor functional studies
Measurement: association by data aggregation

Genes (1626):
AADAT ABCA7 ABCC5 ABHD4 ABHD5 ABHD6 ABLIM1 ABR ACAP1 ACBD3 ACER3 ACIN1 ACKR3 ACOT11 ACOT13 ACOT7 ACSL1 ACTR2 ACVR2B ADAM11 ADAM1B ADAMTSL2 ADARB1 ADAT1 ADAT3
ADCK5 ADCY7 ADGRE5 ADGRG1 ADGRG5 ADGRL2 ADIPOR1 ADNP2 ADORA3 ADPGK ADRA2B AEBP1 AEBP2 AEN AFTPH AGAP2 AGFG2 AGK AGRP AHSA2P AKR1A1 AKT2 ALAD ALDH16A1 ALDH2
ALDH3B1 ALDOA ALG3 ALKBH3 ALKBH8 ALPK3 ALYREF AMDHD1 AMDHD2 AMER2 ANAPC11 ANG ANKLE2 ANKMY1 ANKRD13D ANKRD35 ANKRD40 ANKRD46 ANKRD63 ANKS3 ANO8 ANXA6 ANXA9 AOAH AOC3
AP3S1 AP5B1 APH1A APOE APOL6 AQP11 AQP9 ARAP1 ARAP3 ARCN1 ARFGEF2 ARFRP1 ARHGAP12 ARHGAP17 ARHGAP27 ARHGAP30 ARHGAP39 ARHGAP45 ARHGEF11 ARHGEF17 ARHGEF18 ARHGEF39 ARHGEF7 ARID3A ARID4A
ARID5A ARID5B ARL16 ARL4C ARL6IP4 ARMC10 ARMC9 ARMH3 ARPC3 ARPC5L ARPP19 ARRDC2 ARSG ART3 ASAP2 ASPH ATG12 ATG16L1 ATG2B ATG4D ATG5 ATMIN ATP11B ATP13A3 ATP2A3
ATP5F1D ATP5MC1 ATP6V0B ATP6V0D1 ATP6V1E1 ATP6V1H ATPAF1 AUNIP B3GALT6 B3GAT3 B3GLCT B3GNT1 B3GNT2 B4GALNT2 B4GALNT4 B4GALT7 BACC1 BAIAP2 BATF BAX BBC3 BCDIN3D BCL2L11 BCL3 BCL7C
BCO1 BEND6 BET1L BFAR BGLAP BID BLOC1S5 BLTP2 BNIP2 BORCS5 BPHL BPIFB4 BPTF BRF1 BRMS1 BTAF1 BTBD19 BTBD9 BTG2 BZW1 C11orf42 C12orf57 C17orf100 C17orf75 C19orf38
C19orf53 C19orf67 C19orf81 C1GALT1 C1orf115 C1orf54 C21orf91 C2CD2 C2CD5 C2orf68 C3AR1 C4A C4orf36 C5AR2 C6orf47 C8G C8orf82 C9orf72 CA5A CA9 CACTIN CAGE1 CALHM2 CALHM6 CALML5
CAMK2B CAPN7 CARD19 CARMIL2 CASKIN2 CASP6 CASP8 CASP8AP2 CASS4 CBARP CBLL1 CBX1 CBX2 CBY1 CCAR1 CCDC112 CCDC117 CCDC134 CCDC148 CCDC157 CCDC159 CCDC183 CCDC40 CCDC59 CCDC6
CCDC62 CCDC88C CCDC9 CCDC92 CCND3 CCNI CCNY CCP110 CCR2 CD151 CD276 CD300A CD300LF CD300LG CD37 CD3E CD48 CD63 CD68 CD69 CD7 CD72 CDADC1 CDC14A CDC14B
CDC42BPB CDC42SE1 CDC42SE2 CDCA7 CDCP2 CDIP1 CDK13 CDK14 CDK2AP1 CDK9 CDR2 CDYL CEP135 CERS2 CFAP97D1 CGAS CHAC1 CHDH CHIC2 CHID1 CHRNA9 CHUK CIAO2A CIAO2B CIB3
CIMAP1A CINP CITED2 CKAP4 CLBA1 CLCN5 CLEC11A CLEC12A CLIP1 CLK1 CLK3 CLK4 CMIP CNKSR3 CNN2 CNNM2 CNOT11 CNOT6 CNPY3 CNTNAP1 COG3 COPZ1 COQ8B CORO6 COX14
COX19 COX4I1 CPA3 CPNE2 CPSF3 CPT1A CREB3 CREB3L3 CRELD2 CREM CRIPTO CRLF1 CRY1 CSAD CSDC2 CSF1 CSF2RA CSF2RB CSNK1D CSNK2B CTDP1 CTF1 CTSE CTSL CUEDC1
CXCL9 CXorf38 CXorf65 CYB561D1 CYB5R3 CYFIP2 CYP11B2 CYTH4 DACH1 DAO DAZL DBT DCAF1 DCAF10 DCLK2 DCPH1 DCUN1D4 DDX3X DDX42 DDX50 DDX51 DEAF1 DEFB126 DEK DENND10
DENND11 DENND2D DENND5A DEPP1 DERL3 DFFA DGKZ DHDH DHRS7B DHRS9 DHX9 DIABLO DIP2A DIPK1A DIPK2A DLG5 DLGAP2 DMRTC2 DNAAF3 DNAH17 DNAI4 DNAJB14 DNAJB6 DNAJC11 DNAJC5B
DNAJC5G DNAJC9 DNLZ DNMBP DOCK11 DOCK8 DOLK DOP1B DPAGT1 DPH2 DRC8 DRD1 DRGX DTNB DTYMK DUSP1 DUSP28 DUSP3 DVL2 DVL3 DYNLL1 DYNLT1 E2F4 E2F7 E2F8
ECE2 EDC4 EDRF1 EFHD1 EFL1 EGR1 EIF4B EIF4ENIF1 EIF5A ELANE ELF3 ELF4 ELK4 ELL ELMOD2 ELOVL6 ELP2 ELP5 EMC8 EMD ENDOD1 ENDOG ENGASE ENO1 ENOX2
ENTR1 ENTREP3 EPC1 EPHA1 ERAP1 ERBIN ERCC3 ESPN ESRP2 EVI2A EVI2B EVL EXD2 EXOC1 EXOC3L1 EXOC4 EXOSC2 EXOSC7 EZH1 EZR F10 F2RL3 F8A1 FA2H FABP4
FADD FAM111A FAM131A FAM133B FAM13B FAM161A FAM168B FAM169A FAM174C FAM193A FAM241A FAM32A FAM3A FANCA FANCG FANCM FAP FBF1 FBL FBRS FBXL13 FBXL3 FBXO34 FBXO6 FBXW10
FBXW4 FBXW5 FCGRT FCRL1 FDXR FGD6 FGF6 FGF8 FHIP1B FHOD1 FIP1L1 FITM2 FKBP2 FKBP3 FLT3LG FMNL3 FN3K FNIP1 FNIP2 FOS FOXB2 FOXN2 FRAT1 FRAT2 FRMD4A
FRRS1 FRY FSAF1 FUBP1 FUT2BP FXR2 FXYD4 FYB1 FYTTD1 GADD45B GALE GALK1 GALNS GALR3 GANC GARIN1B GARNL3 GATA2 GATAD1 GATAD2A GATB GBA2 GCHFR GCLC GCNT3
GEMIN7 GET3 GFI1 GFM2 GFY GHDC GK5 GKN2 GLE1 GLI1 GLIPR1 GLT8D2 GMEB2 GMIP GNA11 GNAI2 GNAS GNAS-AS1 GNAZ GNB3 GNG5 GNG7 GNL1 GNPAT GOLGA1
GOLGA5 GOLPH3 GP1BA GP1BB GP9 GPANK1 GPAT2 GPATCH8 GPBP1 GPD1L GPD2 GPR37L1 GPR68 GPSM1 GPX4 GRAMD1B GRAP GRB2 GRSF1 GSC2 GSDMD GSE1 GSKIP GSTM1 GSTZ1
GTF2A1 GTF2F2 GTPBP3 GTPBP4 H1-2 H2AC12 H2AC13 H2AC20 H2AC25 H2AC4 H2AZ1 H2BC14 H2BC26 H2BC4 H2BC8 H3C2 H3C7 H4C12 HAAO HACD4 HAP1 HAPLN2 HASPIN HAUS8 HCCS
HCFC2 HCST HDIP1 HEBP1 HES1 HFE HGS HILPDA HIPK1 HLA-A HMG20B HMGA1 HMGCL HMGCS2 HMGN1 HMGN2 HMGXB3 HNRNPA1 HNRNPDL HNRNPK HNRNPL HNRNPR HNRNPU HOMEZ HOOK3
HOPX HOXB4 HP1BP3 HPF1 HPS6 HRH4 HROB HSP90AA1 HSPA12B HSPA4 HSPA8 HSPBAP1 HYOU1 IAH1 ID2 ID3 IDE IDH1 IDS IER2 IFI16 IFNAR2 IFT27 IFT46 IKBKG
IKZF4 IL10RA IL12RB2 IL13 IL17A IL17RC IL18R1 IL18RAP IL23A IL2RG IL6ST ILKAP ILRUN ING5 INPP5E INSIG1 INSIG2 INTS10 INTS15 IP6K2 IPO9 IQCC IQGAP2 IRF2BP2 IRF7
IRF9 IRGC ISG20 ITGA1 ITGA9 ITGB1BP1 ITGB2 ITGB7 ITPK1 ITPKC ITPR1 ITPR2 ITPRIPL1 IYD IZUMO4 JADE1 JOSD2 JUNB JUP KAT7 KCNA3 KCNK12 KCTD1 KCTD12 KCTD13
KCTD5 KDM1A KDM2B KDM7A KIAA1549 KIAA2013 KIDINS220 KIF13B KIF3A KIF3B KIF7 KIN KISS1 KISS1R KLF11 KLF13 KLF2 KLF6 KLHDC8A KLHL15 KLHL17 KMT5B KPNB1 KRABD3 KREMEN1
KRTAP5-2 KSR2 LAG3 LAGE3 LAMA3 LAMP1 LAMP2 LAMTOR1 LAPTM4A LAPTM5 LARP1B LBR LBX1 LCN10 LCN12 LCN9 LCP1 LENG8 LENG9 LETM1 LGALS1 LGALS2 LGALS3 LGMN LGR5
LIMD2 LIME1 LIMS1 LIN7B LIPE LIPT2 LMF2 LMLN LOC102723903 LOC728392 LOXHD1 LPXN LRP8 LRRC2 LRRC24 LRRC25 LRRC3C LRRC40 LRRC56 LRRC61 LRRC63 LRRC8B LRRC8C LRRC8D LSM14B
LTB4R LTC4S LY9 LYPD4 LYPD5 LYSET LYST MACF1 MAFK MAP1LC3B MAP2K2 MAP2K5 MAP3K1 MAP3K20 MAP3K6 MAP3K8 MAP4K4 MAPK7 MAPK8 MARK3 MATR3 MBNL1 MCM3 MCM7 MCMBP
MCOLN2 MCRIP1 MDM4 ME2 MED1 MED12 MED16 MED22 MED31 MED4 MED6 MEN1 METAP1 METRNL METTL1 METTL3 MEX3D MFAP1 MFGE8 MFNG MGAT5 MICALL1 MICU2 MIDEAS MIDN
MIR10A MIR1306 MIR140 MIR142 MIR15B MIR16-2 MIR182 MIR190B MIR21 MIR219A2 MIR339 MIR744 MIRLET7B MIRLET7I MKNK2 MKRN2OS MLLT11 MLLT6 MLXIP MMP9 MMS22L MNDA MOAP1 MOB3A MORC2
MPIG6B MPST MPZL2 MRAP MRGPRE MRGPRX3 MRI1 MRPL10 MRPL30 MRPS16 MRPS30 MRPS6 MRS2 MRTFB MS4A10 MSH5 MSH6 MSL3 MT4 MTA1 MTCH1 MTERF1 MTFP1 MTFR1L MTG1
MTHFD2 MTHFR MTMR1 MTMR14 MTO1 MTPN MTTP MTVR2 MUC5B MYADM MYC MYCN MYL10 MYL11 MYL12B MYL6 MYO18A MYO1A MZT1 NAA38 NAAA NAB1 NADK NAF1 NAP1L4
NAPSA NARS2 NAT9 NCAN NCAPH2 NCBP3 NCOA4 NCOA5 NCOA7 NDRG3 NDST2 NDUFAF3 NDUFS7 NECAP1 NEDD4 NEK8 NF2 NFATC2IP NFATC4 NFE2 NFKBID NFS1 NINJ1 NIPA2 NIPSNAP1
NIT1 NKAIN3 NKAP NLK NLRC3 NLRP3 NLRP6 NME4 NMUR1 NOA1 NOCT NOL12 NOL9 NOTCH2 NPM1 NPM3 NPR1 NPRL3 NR2C2AP NR4A2 NRBP1 NRG4 NRIP1 NSA2 NSFL1C
NSMAF NT5C2 NTN5 NTNG2 NUP153 NUP188 NUP50 NXNL1 OAS2 OCEL1 OCIAD1 OGFOD2 OGFRL1 OPA1 OPA3 OPTN OR10W1 OR51M1 OR52N1 OR5B12 OR6C65 OR6N2 ORAI2 OSBPL3 OSCP1
OSER1 OSGIN2 OTOS OTUD5 OTUD7B OTULINL OVOL2 OXR1 P2RX2 P2RY14 PA2G4 PACSIN1 PADI2 PAG1 PALM3 PAM PAPLN PARD6G PARN PARP16 PARVG PATL1 PCBP2 PCMTD2 PDE10A
PDE4A PDGFA PDGFRB PDPR PECAM1 PEX11A PEX14 PFDN2 PGAP6 PGLS PGRMC1 PHETA1 PHF20L1 PHLDA1 PHTF1 PHTF2 PHYHD1 PHYKPL PIAS1 PIAS2 PIAS4 PICK1 PIGG PIGM PIGS
PIGT PIGY PIH1D1 PIK3CB PIK3IP1 PIKFYVE PIP5K1A PKD2L1 PKP4 PLA2G4C PLEC PLEKHB1 PLEKHH3 PLEKHO1 PLEKHO2 PLOD1 PLXNC1 PLXND1 PNMA1 POFUT2 POGLUT1 POGZ POLD2 POLR1E POLR1F
POLR1G POLR2I POLR2L POMP POMT2 POPDC3 POU2F2 POU6F1 PPA2 PPIF PPIH PPIP5K1 PPP1R13B PPP1R13L PPP1R16B PPP1R18 PPP1R3E PPP2R2D PPP2R5A PPP3CB PPP6R2 PPT2 PRG3 PRKAA1 PRKCA
PRKCH PRKD2 PROX2 PRPF3 PRR3 PRR5 PRRG4 PRRT2 PRSS21 PRSS42P PSEN1 PSIP1 PSKH1 PSMA3 PSMA4 PSMC1 PSMD11 PSMD13 PSME4 PSMG1 PTAFR PTBP2 PTGS2 PTP4A2 PTPN2
PTPN7 PTPRF PUM1 PURB PWP2 PWWP2B PYGO1 QKI QRFP QRICH2 R3HCC1L RAB13 RAB27B RAB34 RAB3IL1 RAB40B RAB5C RAB9A RABIF RABL6 RAD23A RALGDS RANBP6 RAP1B RAPH1
RARA RARS1 RASAL1 RASAL2 RASSF7 RBBP4 RBBP9 RBM39 RBMS1 RBPJL RCC2 RCSD1 RCVRN RDH5 RECQL REEP3 REEP5 RELL1 RELT REM1 REP15 RETREG1 REV3L REXO2 RFXAP
RGP1 RGS10 RGS12 RGS18 RHOG RHOQ RIC1 RIC8A RIGI RIMBP3 RINL RIOK3 RIOX2 RIPK1 RIPOR2 RMDN1 RMI1 RMND5A RNASE4 RNF139 RNF169 RNF19A RNF39 RNLS RNU7-1
ROMO1 RORC RP2 RPL26 RPL35 RPL7A RPS10 RPS15 RPS17 RPS27 RPS27L RPTOR RPUSD4 RRAS2 RRBP1 RRN3 RSAD2 RSBN1L RSPH1 RTEL1 RTN4 RUMY1 RUNX1 S100A11 S100A5
S100A6 S100Z S1PR3 SAMD1 SAMD10 SAMHD1 SAMM50 SAP30 SAPCD1 SAR1B SARAF SASH1 SASS6 SAXO2 SC5D SCAF4 SCAMP4 SCARF1 SCARNA10 SCCPDH SCFD2 SCGB1C1 SCRN2 SDF4 SDHAF1
SEC22C SEC23IP SEC24B SEC62 SECISBP2 SELENOM SELENOT SELPLG SEM1 SEMA3G SEMA4D SERPINB6 SERPING1 SETDB1 SEZ6 SFT2D2 SGK3 SGSH SGSM2 SH2B2 SH2D1B SH3BGRL3 SH3BP1 SH3BP2 SH3BP5
SH3GLB1 SH3KBP1 SH3TC1 SHFL SHISA5 SHISAL2B SHKBP1 SIMC1 SIRAL1 SIRT3 SIRT4 SIRT5 SIVA1 SLC12A9 SLC13A2 SLC15A3 SLC16A10 SLC16A6 SLC19A1 SLC22A5 SLC25A18 SLC25A33 SLC25A39 SLC25A5 SLC26A11
SLC26A9 SLC27A2 SLC2A1 SLC2A5 SLC2A6 SLC31A2 SLC33A2 SLC34A1 SLC34A3 SLC35B4 SLC35C1 SLC35E4 SLC35F6 SLC36A1 SLC36A2 SLC38A1 SLC38A12 SLC38A8 SLC39A10 SLC41A1 SLC41A3 SLC43A2 SLC44A2 SLC46A3 SLC4A1
SLC4A11 SLC4A1AP SLC52A1 SLC5A3 SLC66A3 SLC68A1 SLC6A20 SLC6A4 SLC7A7 SLC8A2 SLC9A5 SLFN14 SLK SLPI SLX9 SMAD2 SMARCA4 SMARCA5 SMARCC2 SMIM17 SMPD4 SNAI3 SNHG10 SNORA26 SNORA5C
SNORD1C SNORD99 SNRNP25 SNRPB2 SNTB2 SNX10 SNX30 SNX32 SOCS3 SOS2 SOWAHA SOX17 SP2 SPACA3 SPAG16 SPATA24 SPHK1 SPN SPOP SPP1 SPPL2B SPRED2 SPRY4 SRARP SRBD1
SREBF1 SRGAP2 SRPK2 SRRT SRSF11 SS18L2 SSB SSBP3 SSH2 SSH3 SSR2 ST8SIA2 STAG3 STARD3 STARD4 STAT2 STAT5A STMN1 STMN3 STN1 STPG1 SUMF1 SUMO1 SUMO2 SUN3
SUPT4H1 SUPT5H SUPT7L SUSD3 SWSAP1 SWT1 SYDE2 SYNGR1 SYPL1 SYS1 SYT14 TAF13 TAF5L TAF8 TAX1BP1 TBATA TBC1D10B TBC1D13 TBC1D16 TBCEL TBK1 TCEANC2 TCF7 TCTA TDP2
TECPR2 TEKT3 TEN1 TES TEX10 TEX9 TFDP1 TFE3 TFEB TFR2 TGM1 THG1L THRSP THSD1 THUMPD3 TIMP3 TIPARP TIPE2 TIPRL TIRAP TKT TLCD1 TLE1 TLK2 TM6SF1
TMC8 TMED7 TMED9 TMEM119 TMEM151A TMEM158 TMEM164 TMEM178A TMEM183A TMEM184A TMEM205 TMEM214 TMEM230 TMEM242 TMEM266 TMEM270 TMEM50A TMEM59 TMEM59L TMEM62 TMEM65 TMEM80 TMEM82 TMEM86B TMEM87A
TMOD3 TMPRSS7 TMPRSS9 TMUB2 TNFRSF11B TNFSF9 TNNC1 TNNI3K TNPO1 TNS3 TOMM22 TOMM7 TOMM70 TOR1A TOR1AIP2 TP53INP2 TP53RK TPGS2 TPM1 TPM4 TPPP3 TRAF3IP2 TRAFD1 TRAPPC10 TRAPPC2L
TRAPPC4 TRAPPC6B TRH TRIM16 TRIM17 TRIM36 TRIM44 TRIM8 TRIR TRMT1L TRPM4 TSC22D1 TSEN15 TSEN2 TSEN54 TSLIG3C TSPAN1 TSPAN13 TSPAN2 TSPAN31 TSPAN33 TSPAN4 TSPOAP1 TSPYL3 TSPYL4
TST TTBK2 TTC38 TTK TTLL6 TTPAL TUBA1C TUBGCP3 TUG1 TWSG1 TXNDC9 TXNL4B UBA1 UBA3 UBA52 UBAC1 UBALD1 UBE2D2 UBE2E3 UBE2H UBE2L3 UBE2O UBE2Q1 UBE4B UBXN10
UFSP1 UGGT1 UHMK1 UNC93B1 UNG UPP1 URB2 USE1 USF2 USP15 USP30 USP39 VAMP8 VANGL1 VAT1 VAV2 VAV3 VCL VCP VEGFC VEZT VHL VOPP1 VPS16 VPS37B
VPS39 VPS45 VPS4B VPS72 VRK3 WAS WBP1L WDFY1 WDFY3 WDR1 WDR35 WDR41 WDR45B WDR5 WDR54 WDR59 WDR70 WDR82 WDR93 WDSUB1 WIPI2 WNT3A WNT9A WTAP XK
XKR8 XXYLT1 YES1 YIF1A YIPF6 YJU2 YLPM1 YPEL1 YPEL3 YTHDC2 ZBTB10 ZBTB18 ZBTB41 ZBTB8A ZC3H4 ZC3H7A ZCCHC10 ZCCHC9 ZDHHC22 ZDHHC3 ZFP91 ZFP91-CNTF ZFPM2 ZGPAT ZHX1
ZHX2 ZKSCAN8 ZNF239 ZNF296 ZNF366 ZNF397 ZNF398 ZNF436 ZNF442 ZNF451 ZNF507 ZNF580 ZNF608 ZNF609 ZNF652 ZNF664 ZNF704 ZNF707 ZNF729 ZNF91 ZNHIT3 ZNRD2 ZNRF1 ZPR1 ZSCAN2
ZSCAN25

Set: RUNX1-22412390-EML-MOUSE
Study: PMID:22412390
